Organism: Saccharomyces cerevisiae S288C
Source: Saccharomyces Genome Database phenotype annotations

Genes whose perturbation gives this phenotype (3):
- ACC1 (acetyl-CoA carboxylase ACC1): activation, classical genetics, significant increase in the levels of malonyl-CoA in cells expressing the constitutively active alle PMID:37563253
- PMP1 (proteolipid ATPase): overexpression, classical genetics PMID:26149896
- TPI1 (triose-phosphate isomerase TPI1): overexpression, classical genetics PMID:26149896

Phenotype: chemical compound accumulation: increased (malonyl-CoA)
Parent terms: is a chemical compound accumulation: increased
